Organism: Mus musculus
Source: miEAA, NPInter mature

microRNAs (2):
mmu-miR-370-3p, mmu-miR-381-3p

microRNA set: NONMMUG042271
